microRNA set: SLC16A9
Species: Homo sapiens
Database: miEAA, miRTarBase mature

microRNAs (68):
- hsa-let-7g-5p
- hsa-miR-1913
- hsa-let-7d-5p
- hsa-miR-8485
- hsa-miR-8069
- hsa-miR-545-3p
- hsa-miR-3658
- hsa-miR-6886-3p
- hsa-miR-4511
- hsa-miR-603
- hsa-let-7b-5p
- hsa-miR-5190
- hsa-miR-3606-5p
- hsa-miR-5571-5p
- hsa-miR-3166
- hsa-miR-548az-3p
- hsa-miR-548v
- hsa-miR-98-5p
- hsa-miR-5684
- hsa-let-7a-5p
- hsa-let-7i-5p
- hsa-miR-4276
- hsa-miR-2114-5p
- hsa-miR-548e-3p
- hsa-miR-378a-5p
- hsa-miR-4524b-5p
- hsa-miR-548a-3p
- hsa-miR-4524a-5p
- hsa-miR-194-5p
- hsa-miR-5588-3p
- hsa-miR-3120-3p
- hsa-let-7c-5p
- hsa-miR-20a-5p
- hsa-miR-4727-5p
- hsa-miR-93-5p
- hsa-miR-938
- hsa-miR-585-5p
- hsa-miR-539-5p
- hsa-miR-1294
- hsa-miR-548f-3p
- hsa-miR-20b-5p
- hsa-miR-570-3p
- hsa-miR-4798-3p
- hsa-miR-31-3p
- hsa-miR-4780
- hsa-miR-324-3p
- hsa-miR-106b-5p
- hsa-miR-4458
- hsa-miR-17-5p
- hsa-miR-4712-3p
- hsa-miR-4500
- hsa-miR-153-3p
- hsa-let-7e-5p
- hsa-miR-5001-3p
- hsa-miR-374b-3p
- hsa-miR-18a-3p
- hsa-miR-519d-3p
- hsa-let-7f-5p
- hsa-miR-3121-3p
- hsa-miR-582-3p
- hsa-miR-548ar-3p
- hsa-miR-548p
- hsa-miR-4764-5p
- hsa-miR-6738-3p
- hsa-miR-202-3p
- hsa-miR-1-3p
- hsa-miR-548b-3p
- hsa-miR-4522
